# PMC6160868 F1

Organism: Homo sapiens
Source: Enrichr library PFOCR Pathways 2023
Set type: genes read from a pathway figure of a published paper
Resource: https://pfocr.wikipathways.org/

Genes (9):
- MVK (mevalonate kinase)
- FDPS (farnesyl diphosphate synthase)
- HMGCS1 (3-hydroxy-3-methylglutaryl-CoA synthase 1)
- HMGCR (3-hydroxy-3-methylglutaryl-CoA reductase)
- MVD (mevalonate diphosphate decarboxylase)
- ZEB1 (zinc finger E-box binding homeobox 1)
- PMVK (phosphomevalonate kinase)
- ACLY (ATP citrate lyase)
- KLHL27 (kelch like family member 27)

Study: PMC6160868
